Relations of Homo sapiens SAMD4B in curated interaction databases, through Pathway Commons

SAMD4B interacts with ACTA2 (IntAct/BioGRID) [PMID 28514442, 33961781]; AGO1 (BioGRID) [PMID 29395067]; AGO2 (BioGRID) [PMID 29395067]; ALG13 (BioGRID) [PMID 29395067]; ALMS1 (BioGRID) [PMID 29395067]; ANKRD52 (BioGRID) [PMID 29395067]; APC (BioGRID) [PMID 29395067]; BCL2L10 (IntAct/BioGRID) [PMID 32296183]; BCR (BioGRID) [PMID 29395067]; CCDC138 (BioGRID) [PMID 29395067]; CCDC179 (IntAct/BioGRID) [PMID 32296183]; CCNF (BioGRID) [PMID 36114006]; CCP110 (BioGRID) [PMID 29395067]; CCSER2 (BioGRID) [PMID 29395067]; CDR2 (BioGRID) [PMID 29395067]; CDR2L (BioGRID) [PMID 29395067]; CEP131 (BioGRID) [PMID 29395067]; CEP152 (IntAct/BioGRID) [PMID 26638075]; CEP192 (BioGRID) [PMID 29395067]; CEP350 (BioGRID) [PMID 29395067]; CEP85 (BioGRID) [PMID 29395067]; CEP89 (IntAct/BioGRID) [PMID 26638075]; CFTR (IntAct) [PMID 35156780]; CNOT1 (BioGRID) [PMID 29395067]; CNOT10 (BioGRID) [PMID 29395067].
SAMD4B interacts with CNOT11 (BioGRID) [PMID 29395067]; CNOT2 (BioGRID) [PMID 29395067]; CNOT3 (BioGRID) [PMID 29395067]; CNOT7 (BioGRID) [PMID 29395067]; CNOT9 (BioGRID) [PMID 29395067]; CPEB4 (BioGRID) [PMID 29395067]; CRTC2 (BioGRID) [PMID 29395067]; CSPP1 (BioGRID) [PMID 29395067]; DCAF4 (BioGRID) [PMID 37689310]; DCP1A (BioGRID) [PMID 29395067]; DENND4C (BioGRID) [PMID 29395067]; DNAJA1 (BioGRID) [PMID 29395067]; DNAJA2 (BioGRID) [PMID 29395067]; EDC3 (BioGRID) [PMID 29395067]; EGLN3 (BioGRID) [PMID 26972000]; EIF4ENIF1 (BioGRID) [PMID 29395067]; ELAVL1 (BioGRID) [PMID 19322201]; ENTR1 (BioGRID) [PMID 29395067]; ESR1 (IntAct/BioGRID) [PMID 31527615]; ESR2 (BioGRID) [PMID 29509190]; FAM120A (BioGRID) [PMID 29395067]; FAM120C (BioGRID) [PMID 29395067]; FAM193A (BioGRID) [PMID 29395067]; FOXO1 (BioGRID) [PMID 29395067]; FUBP3 (BioGRID) [PMID 29395067].
SAMD4B interacts with GARRE1 (BioGRID) [PMID 29395067]; GRIP1 (BioGRID) [PMID 29395067]; HELZ (BioGRID) [PMID 29395067]; HNRNPL (BioGRID) [PMID 28611215]; IFIH1 (IntAct) [PMID 29251827]; IGF2BP1 (BioGRID) [PMID 29395067]; IGF2BP2 (BioGRID) [PMID 29395067]; INPPL1 (BioGRID) [PMID 29395067, 35271311]; KIAA1671 (BioGRID) [PMID 29395067]; KIF7 (BioGRID) [PMID 29395067]; LRRC8E (IntAct/BioGRID) [PMID 32296183]; LZTS2 (BioGRID) [PMID 29395067]; MARF1 (BioGRID) [PMID 29395067]; MEX3B (BioGRID) [PMID 29395067]; MKS1 (IntAct/BioGRID) [PMID 26638075]; MOV10 (BioGRID) [PMID 29395067]; MPHOSPH9 (BioGRID) [PMID 29395067]; N4BP2 (BioGRID) [PMID 29395067]; NANOG (BioGRID) [PMID 26687479]; NAV1 (BioGRID) [PMID 29395067]; NIN (IntAct/BioGRID) [PMID 26638075]; NUTM1 (BioGRID) [PMID 32296183]; OSBPL3 (BioGRID) [PMID 29395067]; PAN3 (BioGRID) [PMID 29395067]; PDLIM7 (BioGRID) [PMID 29395067].
SAMD4B interacts with PDP1 (IntAct/BioGRID) [PMID 28514442, 33961781]; PEAK1 (BioGRID) [PMID 29395067]; PIK3C2A (BioGRID) [PMID 29395067]; PLEKHG1 (BioGRID) [PMID 29395067]; PRNP (BioGRID) [PMID 36543142]; PRRC2B (BioGRID) [PMID 29395067]; PTPN14 (BioGRID) [PMID 29395067]; PTPN6 (BioGRID) [PMID 22939629]; PUM1 (BioGRID) [PMID 29395067]; RECQL4 (BioGRID) [PMID 29229926]; RGMA (IntAct/BioGRID) [PMID 26496610]; RSRC2 (IntAct/BioGRID) [PMID 32296183]; SAMD4A (IntAct/BioGRID) [PMID 28514442, 33961781]; SEC16A (BioGRID) [PMID 29395067]; SECISBP2 (BioGRID) [PMID 29395067]; SFN (IntAct) [PMID 36931259]; SIPA1L1 (BioGRID) [PMID 29395067]; SIPA1L2 (BioGRID) [PMID 29395067]; SMG5 (BioGRID) [PMID 29395067]; SMG7 (BioGRID) [PMID 29395067]; SNRNP70 (BioGRID) [PMID 29802200]; SOX2 (IntAct/BioGRID) [PMID 23667531]; SYNE3 (BioGRID) [PMID 34079125]; TBK1 (BioGRID) [PMID 29395067]; TBKBP1 (BioGRID) [PMID 29395067].
SAMD4B interacts with TDRD3 (BioGRID) [PMID 29395067]; TNPO2 (BioGRID) [PMID 29395067]; TNRC6B (BioGRID) [PMID 29395067]; TOP3B (BioGRID) [PMID 29395067]; TRIM67 (BioGRID) [PMID 36215168]; UPF1 (BioGRID) [PMID 29395067, 35271311]; USP53 (IntAct/BioGRID) [PMID 32296183]; VIRMA (BioGRID) [PMID 29507755]; WDR62 (BioGRID) [PMID 29395067]; XPO1 (BioGRID) [PMID 26673895]; YTHDF2 (BioGRID) [PMID 29395067]; YTHDF3 (BioGRID) [PMID 29395067]; YWHAB (IntAct/BioGRID) [PMID 15324660, 17353931, 24255178, 28514442, 29395067, 33961781 and 2 more]; YWHAE (IntAct/BioGRID) [PMID 28514442, 29395067, 33961781, 35271311, 36931259]; YWHAG (IntAct/BioGRID) [PMID 15324660, 17353931, 28514442, 29395067, 33961781, 35271311 and 1 more]; YWHAH (IntAct/BioGRID) [PMID 28514442, 33961781, 35271311, 36931259]; YWHAQ (IntAct/BioGRID) [PMID 15324660, 17353931, 28514442, 29395067, 33961781, 35271311 and 1 more]; YWHAZ (IntAct/BioGRID) [PMID 15161933, 15324660, 17353931, 28514442, 29395067, 35271311]; ZC3H7A (BioGRID) [PMID 29395067]; ZFP36 (BioGRID) [PMID 29395067].